FAM84B
Homo sapiens, miEAA, NPInter mature

microRNAs (61):
hsa-miR-101-3p, hsa-miR-106a-3p, hsa-miR-106b-3p, hsa-miR-1224-3p, hsa-miR-125b-2-3p, hsa-miR-126-3p, hsa-miR-1276, hsa-miR-128-3p, hsa-miR-132-3p, hsa-miR-139-3p, hsa-miR-142-3p, hsa-miR-144-3p, hsa-miR-145-3p, hsa-miR-15b-3p, hsa-miR-17-3p, hsa-miR-19a-3p, hsa-miR-205-3p, hsa-miR-20a-3p, hsa-miR-20b-3p, hsa-miR-212-3p, hsa-miR-216a-3p, hsa-miR-224-3p, hsa-miR-27a-3p, hsa-miR-27b-3p, hsa-miR-29a-3p,
hsa-miR-301a-3p, hsa-miR-3065-3p, hsa-miR-3121-3p, hsa-miR-3145-3p, hsa-miR-3168, hsa-miR-320a-3p, hsa-miR-320b, hsa-miR-320c, hsa-miR-320d, hsa-miR-361-3p, hsa-miR-3681-3p, hsa-miR-380-3p, hsa-miR-421, hsa-miR-4263, hsa-miR-4266, hsa-miR-4277, hsa-miR-4307, hsa-miR-450b-3p, hsa-miR-485-3p, hsa-miR-505-3p, hsa-miR-513b-5p, hsa-miR-5195-3p, hsa-miR-519d-3p, hsa-miR-522-3p, hsa-miR-526b-3p,
hsa-miR-550a-3p, hsa-miR-561-3p, hsa-miR-570-3p, hsa-miR-576-3p, hsa-miR-586, hsa-miR-590-3p, hsa-miR-606, hsa-miR-641, hsa-miR-924, hsa-miR-93-3p, hsa-miR-944
